# regulation of basement membrane organization

Organism: Homo sapiens
Source: Gene Ontology annotations
Aspect: biological process
Evidence codes: NAS non-traceable author statement

Any process that modulates the frequency, rate or extent of the assembly, disassembly or arrangement of constituent parts of the basement membrane.

Genes annotated directly (6):
- LAMA1 (laminin subunit alpha 1): involved in, NAS PMID:2119632
- LAMA2 (laminin subunit alpha 2): involved in, NAS PMID:2119632
- LAMB1 (laminin subunit beta 1): involved in, NAS PMID:2119632
- LAMB2 (laminin subunit beta 2): involved in, NAS PMID:2119632
- LAMC1 (laminin subunit gamma 1): involved in, NAS PMID:2119632
- NID1 (nidogen 1): involved in, NAS PMID:2119632

Complexes and other annotated entities (3):
- Laminin111-nidogen complex: involved in, NAS PMID:2119632
- Laminin211-nidogen complex: involved in, NAS PMID:2119632
- Laminin221-nidogen complex: involved in, NAS PMID:2119632

Identifier: GO:0110011
Parent terms: is a regulation of extracellular matrix organization
Regulates: regulates basement membrane organization
